larval dorsal pharyngeal gustatory receptor neuron DP1
Drosophila melanogaster, Alliance of Genome Resources curated wild-type expression

Gustatory receptor neuron of the larval dorsal pharyngeal sense organ (Choi et al., 2016). There is one of these cells per hemisphere and it expresses a wide range of gustatory receptor genes (at least 14) (Choi et al., 2016). This neuron responds to caffeine and projects to the subesophageal ganglion (Choi et al., 2016; Apostolopoulou et al., 2016). It suppresses feeding (Choi et al,. 2020).

Identifier: FBbt:00047430
Synonyms: GRN DP1; larval dorsal pharyngeal gustatory receptor neuron D1; larval gustatory receptor neuron of the epiphysis DP1
Parent terms: is a larval gustatory receptor neuron of the dorsal pharyngeal sense organ

Genes expressed here (13):
- Gr66a (Gustatory receptor 66a): (third instar larval stage, in situ reporter) PMID:27555807; (third instar larval stage, in situ reporter) PMID:27486388
- Gr9a (Gustatory receptor 9a): (third instar larval stage, in situ reporter) PMID:27486388
- Gr39a (Gustatory receptor 39a): (third instar larval stage, in situ reporter) PMID:27486388
- Gr39b (Gustatory receptor 39b): (third instar larval stage, in situ reporter) PMID:27486388
- Gr32a (Gustatory receptor 32a): (third instar larval stage, in situ reporter) PMID:27486388
- Gr59d (Gustatory receptor 59d): (third instar larval stage, in situ reporter) PMID:27486388
- Gr93a (Gustatory receptor 93a): (third instar larval stage, in situ reporter) PMID:27555807; (third instar larval stage, in situ reporter) PMID:27486388
- Gr28b (Gustatory receptor 28b): (third instar larval stage, in situ reporter) PMID:27486388
- Gr58b (Gustatory receptor 58b): (third instar larval stage, in situ reporter) PMID:27486388
- Gr22d (Gustatory receptor 22d): (third instar larval stage, in situ reporter) PMID:27486388
- Gr22b (Gustatory receptor 22b): (third instar larval stage, in situ reporter) PMID:27486388
- Gr22e (Gustatory receptor 22e): (third instar larval stage, in situ reporter) PMID:27486388
- Gr33a (Gustatory receptor 33a): (third instar larval stage, in situ reporter) PMID:27486388; (third instar larval stage, in situ reporter) PMID:27555807
